RPL37A
Homo sapiens, miEAA, NPInter precursor

microRNAs (3):
hsa-mir-148a, hsa-mir-148b, hsa-mir-99a
